Organism: Homo sapiens
Source: miEAA, miRTarBase mature

microRNAs (30):
- hsa-miR-7703
- hsa-miR-3929
- hsa-miR-375-3p
- hsa-miR-1827
- hsa-miR-1292-3p
- hsa-miR-4478
- hsa-miR-766-3p
- hsa-miR-485-5p
- hsa-miR-5197-5p
- hsa-miR-6808-5p
- hsa-miR-6849-3p
- hsa-miR-4252
- hsa-miR-940
- hsa-miR-6893-5p
- hsa-miR-4793-3p
- hsa-miR-4763-3p
- hsa-miR-4649-3p
- hsa-miR-6722-3p
- hsa-miR-1909-3p
- hsa-miR-508-5p
- hsa-miR-6716-5p
- hsa-miR-542-3p
- hsa-miR-7160-5p
- hsa-miR-6720-5p
- hsa-miR-6512-3p
- hsa-miR-6884-5p
- hsa-miR-1207-5p
- hsa-miR-665
- hsa-miR-3622b-5p
- hsa-miR-6783-5p

microRNA set: TMEM145
